xenobiotic transport
Caenorhabditis elegans, Gene Ontology annotations

The directed movement of a xenobiotic into, out of or within a cell, or between cells, by means of some agent such as a transporter or pore. A xenobiotic is a compound foreign to the organism exposed to it. It may be synthesized by another organism (like ampicilin) or it can be a synthetic chemical.

Identifier: GO:0042908
Parent terms: is a transport
Aspect: biological process
Evidence codes: IEA electronic annotation

Genes annotated directly: involved in, IEA (7):
- pgp-1 (Multidrug resistance protein pgp-1)
- T11G6.3 (Major facilitator superfamily (MFS) profile domain-containing protein)
- pgp-3 (Multidrug resistance protein pgp-3)
- pgp-2 (ABC-type xenobiotic transporter)
- T11G6.4 (Major facilitator superfamily (MFS) profile domain-containing protein)
- T10C6.6 (Major facilitator superfamily (MFS) profile domain-containing protein)
- T11G6.2 (Sugar phosphate exchanger 3)
